Alopecosa marikovskyi: curated Gene Ontology annotations
Source: UniProt-GOA
Evidence codes: EXP inferred from experiment; IDA direct assay

extracellular region (cellular component, GO:0005576)
- P86269 (Purotoxin-1): located in, EXP PMID:20437566
- P85079 (Omega-lycotoxin-Am1a): located in, EXP PMID:17888477
- B3EWH0 (Purotoxin-2): located in, EXP PMID:22842000

calcium channel inhibitor activity (molecular function, GO:0019855)
- P86269: enables, IDA PMID:22842000
- B3EWH0: enables, IDA PMID:22842000
